Organism: Pseudomonas aeruginosa PAO1
Source: Gene Ontology annotations
Aspect: molecular function
Evidence codes: IBA biological aspect of ancestor; IEA electronic annotation; ISS sequence or structural similarity

Genes annotated directly (3):
- cobA: enables, IEA; ISS; IBA
- cysG (siroheme synthase): enables, IEA; IBA
- PA0510: enables, IEA; IBA

GO term: uroporphyrin-III C-methyltransferase activity
Catalysis of the reaction: uroporphyrinogen III + 2 S-adenosyl-L-methionine = precorrin-2 + 2 S-adenosyl-L-homocysteine + H+.
Identifier: GO:0004851
Parent terms: is a C-methyltransferase activity; is a S-adenosylmethionine-dependent methyltransferase activity
